# absent peripheral lymph nodes

Organism: Mus musculus
Source: Mouse Genome Informatics, Mammalian Phenotype annotations of single-gene genotypes

absence of the lymph nodes located outside the thoracic and abdominal cavities, such as the submandibular, prescapular, axillary, inguinal and popliteal lymph nodes

Genes whose perturbation gives this phenotype (6):
- Ctnnb1 (catenin beta 1): Ctnnb1<tm1(Nfkbia)Rsu>/Ctnnb1<+> PMID:11585809
- Lta (lymphotoxin A): Lta<tm1Jods>/Lta<tm1Jods> PMID:9565643
- Ltb (lymphotoxin B): Ltb<tm1Flv>/Ltb<tm1Flv> PMID:9133428; Ltb/Tnf<tm1.1Dvk>/Ltb/Tnf<tm1.1Dvk> PMID:10586051; Ltb<tm1Krn>/Ltb<tm1Krn> PMID:12115620
- Ltbr (lymphotoxin B receptor): Ltbr<tm1Kpf>/Ltbr<tm1Kpf> PMID:9697836
- Tnf (tumor necrosis factor): Ltb/Tnf<tm1.1Dvk>/Ltb/Tnf<tm1.1Dvk> PMID:10586051
- Tnfsf11 (tumor necrosis factor (ligand) superfamily, member 11): Tnfsf11<tm1Ywc>/Tnfsf11<tm1Ywc> PMID:11085748; Tnfsf11<tm1Ywc>/Tnfsf11<+> PMID:11085748; Tnfsf11<tm1Pngr>/Tnfsf11<tm1Pngr> PMID:9950424

Identifier: MP:0008464
Parent terms: is a abnormal peripheral lymph node morphology
